Organism: Danio rerio
Source: Gene Ontology annotations
Aspect: molecular function
Evidence codes: IEA electronic annotation

Genes annotated directly (1):
- sugct (succinyl-CoA:glutarate-CoA transferase): enables, IEA

GO term: succinate-hydroxymethylglutarate CoA-transferase activity
Catalysis of the reaction: 3-hydroxy-3-methylglutarate + succinyl-CoA = (3S)-3-hydroxy-3-methylglutaryl-CoA + succinate.
Identifier: GO:0047369
Parent terms: is a CoA-transferase activity
